Transcription factor: ZNF3 (zinc finger protein 3)
Species: Homo sapiens
Database: ChEA3 tissue library, prostate
Content: genes co-expressed with the factor in samples of this tissue

Co-expressed genes (300):
ABC13-47488600E17.1, TYW2, TMEM140, WDR55, THOC2, SLC46A1, SNRNP48, RPL36, KNOP1, MAPDA, DNAJC30, TIMM8B, SIL1, ZNF766, PIGM, RPF2, TM7SF2, FRG1FP, TRUB2, C5orf63, GAGE1, ST13P2, HMGN1P38, BP-2189O9.2, SLC39A4,
CTD-2192J16.22, HMGB1P5, HOXC9, UBE2D4, BCDIN3D, RP11-744K17.8, LSG1, PURA, CTC-260F20.3, CWF19L2, ABCF1, CCDC34, ZNF791, ANKRD20A17P, C22orf46P, GPATCH1, RSRC1, GCC1, AC009950.1, HMGB1P1, PSMD7, FOXP3, MMAB, MIEN1, EIF5B,
APOOL, EPN3, YWHAEP1, TMEM223, DNASE2, NDUFA3, RPL17-C18orf32, ANKRD16, CTC-479C5.12, RP11-315D16.2, FOXH1, FAM221B, FIBP, SPDYE7P, RP11-1081M5.3, RMND5B, RBMX2, RP11-10G12.2, PHAX, GDF11, SDAD1, POLR3K, DEGS2, DHRS7B, DGCR6,
BRICD5, RPL5P9, PHF20, DBIL5P, RP11-734E19.1, METRN, ANKRD19P, RP11-130L8.3, HDDC2, SNRNP35, RPL13AP6, HSD17B1, RP11-983G14.3, GS1-309P15.4, RPS8P10, GCDH, CTC-484M2.1, SRPK2P1, ZSWIM7, KBTBD6, MESD, ALKBH4, FRG1CP, PTGDR2, CTD-2192J16.20,
RPL23AP57, SLC2A11, RPL21P122, GP1BB, FRMPD1, RP11-542C16.2, PIGX, RP11-64B16.2, RUNDC1, RPS26, FAM133DP, UBTFL9, MTND4P30, DMAC1, CCL15, ST13P15, ZNF257, MGC2752, RP11-480O10.2, B3GNT4, PBRM1, RP11-290O12.1, SUN3, DPP6, PHKG1,
RP11-434D2.9, BAZ1B, RP11-345J4.5, PIN4, FDX2, CCDC59, LIPT2, TBCAP3, RP4-785G19.2, SMDT1, RP11-692M12.5, RSPH9, SLC49A3, SUPT4H1, MKRN9P, STK16, ZNF771, RPL12P12, COPS6, COA8, NSRP1, NR1I3, DGAT1, GGTA2P, DNAJC17,
KRTAP5-4, ARHGAP19-SLIT1, FIMP1, DND1, SLA2, SLC25A48, VPS35L, STAG3L4, KRI1, MMACHC, NPM1P4, RPSAP75, PTCD1, APC2, JMJD8, RPL12P42, ECE2, MRPS11, RP1-296G17.3, RPL13AP3, ZNF567, AC008686.1, RP11-36C20.1, SH2D7, DDX24,
SRPK2, GINS2, MPV17L2, OR8B6P, TIMM50, COG8, RP11-48B14.1, RPL12P27, PTMAP1, FAM78A, P2RY11, DALRD3, SHC1P2, HMGN5, RP11-12A20.7, PRPF40A, NQO2, MGMT, STAG3L2, IFT122, TRPM2, SLC13A1, ZNF544, CCDC174, NKPD1,
GBP1P1, DDX25, TEKT3, SLC5A2, CTD-2090I13.3, PECR, EMILIN3, MNS1, SMARCA4, BAIAP3, FUZ, ZNF428, CABP7, CTU1, ZNF414, FAM218A, AC007192.4, LL0XNC01-131B10.2, PYCR3, CCDC74BP1, ANAPC7, DNAJB12, FAM86C2P, RP11-341D18.2, CISD3,
AIPL1, RPL23AP38, RAD9A, RP11-90O23.1, CMB9-22P13.1, ZNF273, SVIP, CCDC25, MEA1, KRIT1, PPP1R27, RPGRIP1, CCDC112, BRD7P2, CEP295, SIX3, RP11-820K3.2, C12orf43, RP11-23E10.4, TTC36, CSTL1, YBX1P1, OR7E14P, ENOX2, RP11-234N17.1,
MXD3, LRRFIP1P1, DLEC1, ZNF497, SYT14, FRG1EP, NUCLEOLIN, CD72, MRPL48, AC111200.2, NKAPD1, CRLF2, LIN7B, AL354828.1, VHL, MRPL30, CEP104, QTGAL, GABBR2, C17orf67, RWDD4P2, FUT2BP, TIMM13, RPL13A, ERCC4,
ZNF20, HMGN1P37, NDUFS6, SOX12, SRP72, CCDC107, AC091492.2, POLR1G, RP11-54D18.4, PPM1N, PPP2R2A, EIF2S2P4, LRRC37A9P, SRSF8, TRAPPC5, LRTOMT, RP11-356M20.2, RPL5P24, KLLN, RP11-354K4.1, THTPA, CFDP1, SLC25A17, RP11-3B12.4, CFAP92
